regulation of metal ion transport
Macaca mulatta, Gene Ontology annotations

Any process that modulates the frequency, rate, or extent of metal ion transport. Metal ion transport is the directed movement of metal ions, any metal ion with an electric charge, into, out of or within a cell, or between cells, by means of some agent such as a transporter or pore.

Identifier: GO:0010959
Parent terms: is a regulation of monoatomic ion transport
Regulates: regulates metal ion transport
Child terms with annotated genes: regulation of sodium ion transport (37); regulation of iron ion transport (5); regulation of potassium ion transport (44); regulation of calcium ion transport (109); regulation of zinc ion transport (2); regulation of copper ion transmembrane transport (1)
Aspect: biological process
Evidence codes: IEA electronic annotation

Genes annotated directly: involved in, IEA (4):
AKAP6, NOS1, P2RX4, CACNA1D

Further genes annotated to more specific terms (176):
PLCG1 WWP2 FXYD3 DRD1 KCNIP2 JPH3 JPH2 CLIC2 DLG1 SLC31A2 PDGFB F6ZX97 PRNP HOMER3 PSEN2 ANK2 CCL5 SCN1B FYN KCNS2 FKBP1B SCN2B ATP2B1 SNCA PKD2
CALM3 OXSR1 KIF5B PACSIN3 BPIFA1 HAMP SRI THY1 PML CEMIP HEPH NPPA TRPV2 CACNG1 KCNG4 FXYD7 FCRL3 STIM1 CACNB2 LACRT GRIN3B KCNQ1 FKBP1A P2RX7 NKAIN3
FHL1 CAV3 NEDD4L GPER1 ATP1B1 CX3CL1 CXCL12 DIAPH1 CXCL11 CTNNB1 PLN UBASH3B HFE TREM2 DPP6 WNK4 A0A5F7ZEM1 FXYD6 PTPN3 FFAR1 CXCL10 CALM2 STIM2 PDGFRB COMMD1
UCP2 INPP5K CCL3 TMX1 MS4A1 GCG B2M SCN5A ORAI1 CASQ1 JPH1 KCNS1 LILRB1 DPP10 LGALS3 ISCU HOMER2 APLNR ATP1B3 CD19 FXYD5 TRAPPC1 AHCYL1 SCN3B KCNN4
EGF ACTN2 JPH4 LILRA5 CACNG6 YWHAE GPD1L MRPS6 CACNA2D1 NPSR1 TRPC3 GSTM4 CCR1 PCSK9 ATP1B2 FXYD4 WFS1 F2R SLC30A6 SESTD1 SPINLW1 HOMER1 NEDD4 A0A5F8APL3 FXYD1
KCNIP3 TRPC1 RANGRF WNK2 OSR1 STK39 CALM1 CASR SLC30A1 KCNH2 RYR2 MCUB F2RL3 KCNE5 GRM6 SCN9A KCNE3 F2 NKAIN4 CALML3 PER1 FLNA PTK2B MYLK WNK1
EPO KCNK16 WNK3 KCNIP4 SCN4B KCNIP1 SLC8B1 CBARP NKAIN1 CRACR2A EFHB LOC114669762 PDPK1 KCNAB2 AMIGO1 SARAF CASQ2 KCNG3 GRAMD2A AFG3L2 CD84 GNB2 NKAIN2 CACNB1 CAPN3
SPG7
